GO term: malate dehydrogenase (decarboxylating) (NAD+) activity
Species: Canis lupus familiaris
Database: Gene Ontology annotations
Description: Catalysis of the reaction: (S)-malate + NAD+ = pyruvate + CO2 + NADH.
Identifier: GO:0004471
Synonyms: malate dehydrogenase (oxaloacetate-decarboxylating) activity
Parent terms: is a malic enzyme activity; is a oxidoreductase activity, acting on the CH-OH group of donors, NAD or NADP as acceptor
Aspect: molecular function
Evidence codes: IEA electronic annotation

Genes annotated directly (1):
- ME2 (malic enzyme 2): enables, IEA
